microRNA set: regulation of protein K48-linked deubiquitination
Species: Homo sapiens
Database: miEAA, miRPathDB GO Biological process mature

microRNAs (2):
hsa-miR-27b-3p hsa-miR-30c-5p
